Organism: Homo sapiens
Source: Harmonizome dataset GDSC Cell Line Gene Expression Profiles
Set type: cell line
Association: gene-cell line associations by differential expression of gene across cell lines
Measurement: gene expression by microarray

High expression (179):
TEK, TNFSF18, MMRN2, SNRK, FLT1, GIMAP4, TMEM39B, MMRN1, FAM124B, TIE1, MYOZ2, ACVRL1, PROCR, MYCT1, CDH5, BCL7B, PALMD, GPR4, PECAM1, TMEM35A, CLEC1A, ZCCHC2, CD93, AP4M1, CFDP1,
IGF2BP3, PCDH12, PKIG, SCARF1, CALCRL, LYVE1, EGFL7, SCP2, COPS6, ARHGAP24, CTNNBIP1, HHEX, MERTK, COMMD10, DECR1, ACOX2, VAMP5, KLHL4, TLL1, ARHGEF3, CXCL11, MPZL2, PRKACB, FLI1, FEZ2,
FRY, POMGNT1, NOS3, ACTL8, CLDN11, KPNA4, VWF, CCDC68, RSU1, ANGPT2, LNPEP, CDK17, FAM107A, EDEM2, DRP2, LIMD1, TNIP3, ITGA10, MAP4K4, HMG20A, MRPL15, SNRNP40, RNF19B, CDC27, SLC35F2,
CUBN, IFNGR2, GNG11, KIF2A, B4GALT6, KDR, PTK2, MACF1, ZMYM6, PRKAG2, BCAP29, SEC14L1, SMAD1, COG5, CCDC86, RAB27B, USP53, HTR1D, FOXD1, SERPIND1, ICAM2, TCEAL1, CYP20A1, BCL10, OAS2,
HEY1, HBP1, EBNA1BP2, RAP2C, DUS4L, TPM3, ARPC1A, MOCS2, PTPN22, IGSF1, HTR1A, GIMAP6, DNASE1L1, SLC9A7, ARL2BP, LUZP1, SACS, DOCK1, BFSP1, CUL2, ABCF2, UBIAD1, CDC14A, DEAF1, MECR,
CLEC2B, NKRF, TCP11, RBM3, UBE2H, DIAPH2, RALGAPB, LRBA, AGFG2, GLCE, CLDN16, JAK1, PTPRM, PCOTH, FKBP1A, MAP4K3, TPK1, BPGM, GIMAP5, MCAM, UBXN8, FEZF2, ROBO3, PRKCH, ATP2B4,
ETS1, OXA1L, IFNA21, STEAP1, NIP7, FGF5, MGAT4A, GNL3L, TMEM109, SWAP70, AP3B1, DFFA, ZYX, TRAPPC3, GFOD1, H4C13, CARD8, SYNPO, SLC24A1, CCNK, SNIP1, ANK2, MBNL2, ST6GALNAC4, HMOX1,
F2R, TMEM126B, CSNK1G3, CDC42

Low expression (291):
IRF4, PRDX2, ANGPTL2, NUP43, RBPMS, LAMA2, NBR2, IL11RA, COL5A2, ZNF257, SLC39A6, DNAAF1, PEX6, FDXR, ANXA6, ATXN1, TMT1A, RMST, MAP3K9, CHPF, PLCB4, TACR1, DIRAS3, ADGRG2, BCAS3,
MID1, APOBEC2, FUT2, AP1G2, FMO6P, CHMP6, FLJ11710, ULBP1, PSMB1, DYRK2, ATXN7L1, ABI3BP, NR0B1, PMEPA1, CCDC14, INPP4B, HOOK2, RNASET2, SHPK, RPL37A, NOL3, SLC22A17, INHA, CA1, XRCC1,
APOH, NOTCH3, PRNP, CACNB2, ROBO2, ROCK1, SYTL2, CDHR2, ARNT2, PRAF2, HIVEP3, LOC202181, VWA1, NEDD4L, IFI30, SCGB2A2, SERPINE2, MYO7A, CEP70, TUBG2, CLEC16A, PDK4, PFKFB2, FOXD2, RNF114,
DCT, EPB41L1, CELSR2, LRP1, IRS1, GSTT1, MLNR, COX7A2, SGK1, CYTIP, SH3BP2, GATA6, TSPOAP1, AHDC1, DIP2A, LAMA4, GCHFR, CREG1, ZDHHC13, CD83, JAG1, STK38, KLRC4, LAT, PRR5,
ZHX2, SHTN1, SGPL1, SPTBN4, SLCO3A1, SUGP2, KIAA0894, ZNF287, PCDHB17P, SPAG8, SLC67A1, ZBTB24, TRERF1, MRTFB, CDRT4, GPR85, ABAT, ASB9, PLEKHA5, FOXH1, CDH19, TRIB2, PRDM1, FGF23, FOXO3,
HS6ST1, IL4, SURF1, RET, AUTS2, PRKAB2, ZNF440, SHMT1, TSC1, PDE4C, CLDN3, SEMA6D, PLEKHG3, GMPR, MYO15A, DCC, HOXD11, IGSF3, TSC22D3, PMCHL1, CAPN15, OTUB2, L2HGDH, TMEM94, ADAM8,
CKB, SLC35E1, HPS5, POMT2, ZC3H7B, HHIPL2, SIN3B, DYRK1B, KCTD13, GCH1, DDX49, STRA6, ADAM2, TNFRSF21, PHF24, PLAGL1, CCDC87, PCMT1, HTR2B, FBXO40, IGHV1-69, RHBDD3, SEMA3B, ZKSCAN7, KLF4,
NRP1, BAIAP2, MBTD1, CHRNA10, MAPK10, VGLL1, TRAFD1, RRAGD, DOP1A, PTGDR2, CLK2, FANCF, PSTPIP2, POU2F3, FIG4, KCNQ2, CACNG1, PPIL2, NEB, HDAC2, MOGAT2, CCHCR1, MBP, SNX9, MCTP2,
CADM3, PCDHA9, RALGAPA1, DOLPP1, PHF10, DRC11, PARM1, ROR1, ZBTB5, CACNA2D2, NKX3-1, OR2F2, SLC29A2, CFHR5, ABCD4, TECTA, PLCH1, RIBC2, MPO, MAN1C1, FGF20, TSNAXIP1, LMO4, SPANXC, SATB1,
SOS1, NDE1, TCHH, HRH3, MOB3B, SPATA2, RAB20, HDAC11, CYP7B1, COL7A1, CLMN, PADI1, CCNC, ME1, PIK3R2, CSAD, ANKRD6, TRPM2, IL6R, MRAS, PARVA, UPF1, IL2RG, SELENOP, CELA2A,
SCML1, TEF, IRAK1BP1, RPRM, CROCC, LRIG1, PLA2G4B, JARID2, SETD5, ATL2, HIRIP3, KDM4B, MSR1, LRRC2, FAM117A, GLUL, LATS1, OSBPL10, PRUNE1, LRRTM4, CFTR, HRG, TFEB, ZNF500, TIMM13,
SCG5, PTOV1, ALDH1A3, KHDRBS2, HAS2, KCND3, PDPN, ZNF682, TRIM9, PI3, VPS37A, MPZ, CMA1, BAMBI, TRAF3IP2, HAUS5

Set: TYK-nu
